# CSTF2T

Organism: Homo sapiens
Source: Enrichr library BioPlex 2017
Set type: proteins that physically interact with the named protein or belong to its complex
Resource: http://bioplex.hms.harvard.edu/

Genes (13):
- RFX5 (regulatory factor X5)
- ZNF571 (zinc finger protein 571)
- FANCG (FA complementation group G)
- CSTF1 (cleavage stimulation factor subunit 1)
- CLINT1 (clathrin interactor 1)
- P3H1 (prolyl 3-hydroxylase 1)
- SYMPK (symplekin scaffold protein)
- CRTAP (cartilage associated protein)
- CSTF3 (cleavage stimulation factor subunit 3)
- CPEB1 (cytoplasmic polyadenylation element binding protein 1)
- U2SURP (U2 snRNP associated SURP domain containing)
- BIRC2 (baculoviral IAP repeat containing 2)
- CSTF2 (cleavage stimulation factor subunit 2)
